# negative regulation of dendritic spine maintenance

Organism: Macaca mulatta
Source: Gene Ontology annotations
Aspect: biological process
Evidence codes: IEA electronic annotation

Any process that stops, prevents or reduces the frequency, rate or extent of dendritic spine maintenance.

Genes annotated directly (2):
- PRNP (prion protein): involved in, IEA
- FYN (FYN proto-oncogene, Src family tyrosine kinase): involved in, IEA

Identifier: GO:1902951
Synonyms: down regulation of dendritic spine maintenance; down-regulation of dendritic spine maintenance; downregulation of dendritic spine maintenance
Parent terms: is a negative regulation of cell projection organization; is a regulation of dendritic spine maintenance
Regulates: negatively regulates dendritic spine maintenance
